Organism: Homo sapiens
Source: Enrichr library Data Acquisition Method Most Popular Genes
Set type: genes that appear most often in gene set libraries or data types
Resource: http://amp.pharm.mssm.edu/Enrichr

Genes (100):
ACTB ACTC1 ACTG1 ACTG2 ACTL6A C4B CCAR2 CCT2 CCT8 CNOT1 DCD DDB1 DDX17 DDX21 DDX39A DDX3Y DDX5 DSG1 DSP EEF1A1 EEF1A2 EEF1G EIF4A2 EIF4A3 EPRS1
FHL3 FLNA GAPDH GCN1 GTF2I HCFC1 HDAC1 HNRNPK HNRNPM HNRNPU HSP90AA1 HSP90AB1 HSPA1B HSPA1L HSPA2 HSPA5 HSPA6 HSPA8 HSPB1 HSPD1 IQGAP1 KIF23 LMNA MAD1L1 MATR3
MKI67 MYH9 NDRG1 NOLC1 NPM1 NUCLEOLIN NUMA1 PARP1 PCBP1 PCBP2 POLDIP3 PRDX1 PTBP1 PUF60 RACGAP1 RBM39 RFC2 RFC3 RFC4 RIF1 RP11-631M21.2 RPL11 RPL7 RPL8 RPLP0
RPS3 RPS8 RUVBL1 RUVBL2 SEPTIN9 SFPQ SMARCC2 SNRNP200 TARDBP TCOF1 TOP2A TOP2B TRIM28 TRIP13 TUBA1B TUBA1C TUBA3E TUBB TUBB2A TUBB4A TUBB4B TUBB6 U2AF1 VIM XRCC6

Gene set: Mass Spectrometry
